Organism: Homo sapiens
Source: Enrichr library Rare Diseases GeneRIF ARCHS4 Predictions
Set type: genes associated with a disease
Resource: https://www.ncbi.nlm.nih.gov/gene/about-generif

Genes (200):
LCP2, TYROBP, MSC, SIGLEC9, CD40, LILRA6, HLA-E, ADGRE5, SIGLEC14, EMILIN2, AOAH, PPP1R18, SLC15A3, SBNO2, PLEK, PRKCD, LITAF, LYN, CXCL16, CHST11, CTSH, FCER1G, ADORA2A, TNFRSF14, LGALS9,
ADAM8, HCAR2, NINJ1, NFKBIE, EVI2B, NAMPTP1, NFAM1, AP5B1, UNC93B1, TNFAIP2, RNF19B, NOD2, HLA-DRB3, LRRC25, IGSF6, LPXN, GPR84, RPS6KA1, MGAT1, THEMIS2, CD53, SLC2A6, CD74, CCL3, CCR5,
IRAK2, CD68, HCK, CD14, GPR132, FCGR2B, CD300LB, NCKAP1L, RIN3, PTGS2, PARVG, TLR2, ARAP1, MYO1F, CLEC7A, GLIPR2, MYO1G, AMPD3, ICAM1, TLR8, CYBB, LCP1, TFEB, SAMSN1, NAMPT,
HLA-DRB1, HLA-DMB, SUSD6, TNF, TCIRG1, LSP1, RUNX3, CCR1, WAS, CEBPB, PTAFR, AIF1, STAT6, SMAP2, CYTH4, IFNGR2, FGR, CD48, SECTM1, TLR4, TNIP1, ELL, EFHD2, CTSS, HLA-C,
PPM1M, LILRB2, GPSM3, RASSF5, IRF5, PIK3R5, IFI30, MAN2B1, PLEKHO2, ZC3H12A, GMIP, MYO9B, MYD88, FERMT3, NCF1B, NCF4, RAC2, CCRL2, SLC11A1, HK3, RHOG, IRF1, ALOX5, DOCK2, CYBA,
MPEG1, DOK3, CYTH1, NCF2, SLC43A2, ELF4, BCL3, TNFAIP8, PTPN6, HLA-A, CD300E, TBXAS1, C3AR1, NPL, IL10RA, VASP, PILRA, AQP9, PLEKHO1, TRAF1, EHD1, HLA-DRA, LILRB1, MS4A7, RELT,
IRF7, CLEC4E, C5AR1, ARHGAP27, OSCAR, ACSL1, SPI1, CSF2RB, CLEC5A, HCLS1, IL1B, TNFRSF1B, CXCL3, CD4, OSM, CD86, STXBP2, LILRB4, PIK3AP1, NCF1, CTSZ, HLA-DPA1, ARHGAP30, NCF1C, PLAUR,
PTPRE, RELB, FMNL1, GBP2, ITGAX, FCGRT, CORO1A, HLA-DPB1, SQOR, TRIM25, NFKB1, ARRB2, LAPTM5, STX11, TAP1, NFKB2, MOB3A, APOBR, GRN, VAV1, HLA-DMA, ADGRE2, TYMP, LILRB3, MX2

Set: Relapsing polychondritis
